# THAP2 (THAP domain containing 2)

Organism: Homo sapiens
Source: ChEA3 tissue library, urinary
Content: genes co-expressed with the factor in samples of this tissue

Co-expressed genes (300):
MEDAG, TNFAIP6, CMA1, ATP5MFP6, PTGS2, IL1B, IL6, SELE, CTSG, OR7E115P, RPS2P44, STC1, MMP19, GEM, CD55, SLAMF1, LHFPL2, OR5B21, INHBA, RP11-792A8.3, CCL3L3, PRG4, CTD-2262B20.1, GPR84, GPRC5A,
HIVEP2, TNIP3, NFKB1, IL1RN, AC092580.2, MAMLD1, AQP9, IL2RA, CHSY1, ADAMTS9, PLAUR, MTCO3P23, HIVEP1, JTBP1, CTD-2010I16.1, SERTAD2, RP11-872D17.8, ABCA1, IL24, NKX3-1, TIMP1, CCL3, RPS12P27, TGFB3, RPL7P25,
MXD1, CSF3, GZMB, IL10, DUOXA2, TMEM41B, PDE4B, NDUFA5P2, FAM180A, CPA3, SERPINB9, ZSWIM6, SLC12A6, PRDM1, KLRB1, ACOD1, KLF3P1, PMP22, YWHAQP6, RP11-314N13.10, AP000580.1, CXCL5, ARID5B, FZD10, TCP11L2,
GS1-124K5.12, CTC-788C1.2, LIPN, TPT1P10, TRBV29OR9-2, CREM, RP11-512N21.1, HK2, RP11-382A20.1, STX11, LEO1, PIK3R5, ADAMTS4, RPL7P32, MTRNR2L6, GPR68, ITGAX, CTD-2370N5.3, RAB7A, ETS1, P2RY10, MTRNR2L11, DCLK3, PSMA2P2, CCL20,
BHLHE40, LRRC8C, TMEM233, RP11-635N19.2, SDCBPP1, AC090154.1, AC004824.1, AC004824.2, BDKRB1, MTND1P5, CLMP, CTD-2017C7.3, PILRA, ERN1, IL1R1, SNX9, NFATC2, MTRNR2L8, TNFSF8, CNST, SRGN, GTF3AP2, LRRFIP1, RP11-170L3.4, CXCL8,
AC131263.1, MCEMP1, MRPL53P1, CTC-287O8.1, FTLP14, CCL22, MAP3K8, SDR42E1P5, RP3-359N14.1, HSPE1P28, RP11-14I17.1, RP11-1053O12.1, HMGB1P23, RP11-247I13.6, CST7, GS1-115G20.2, RP11-973N13.5, CREB3L2, KMT2E, NUDT6, RP4-756H11.5, ZNF143, RFX8, AC008522.1, CSGALNACT2,
RP1-229K20.8, AC007327.6, FA2H, CXCL2, NFIL3, RP11-487I5.4, ICAM1, MPPE1P1, LCP2, JMJD1C, ELL2, RP11-693N9.1, CTD-2576D5.2, PPTC7, MTND5P2, MTRNR2L2, UGDH, CBLB, SFRP4, TNFAIP3, CDKN1B, RP11-571F15.2, LGALS12, MTRNR2L1, ZMYM5,
RP11-210L7.1, RP11-392A14.9, RPL12P31, FTLP6, ADGRE3, FCER1G, GPR183, BMP2, PTPRC, RP11-155N3.4, PDE3A, CXorf65, MTCO3P46, IER3, RAB5CP1, JAML, CASKP1, IGHVII-44-3, CBL, TRAT1, TRBV6-1, SERPINB2, RPS16P5, GFPT2, IL7R,
CXCL3, SUMO4, ZHX2, IKZF1, RNF39, CLC, PITPNC1, ERO1A, RP11-62J1.3, AC003080.4, CDC42SE2, IL2RG, RP11-417N10.5, OTUD4, RP11-526D8.11, RP3-425C14.6, CFAP161, UTP3, RP11-589M4.4, GNLY, TRBVB, BNIP3L, RP11-116B19.2, AKAP13, FGF2,
UTS2, CTA-369K23.1, SLC7A2, TRGV7, ARPP19, GPR171, WIPF1, ELK3, TNFRSF1B, HBP1, GAPT, RP2, LIPF, STAM, AC069542.1, TRAF1, FPR1, ATP13A3, TRAJ16, PRSS33, BACH2, PABPC1P3, PNPLA8, RP11-34E5.4, CCNI,
LRFN5, TAB2, CTD-2562G15.2, SRFBP1, CCR3, OR2G3, RAB33B, TRAJ20, RP11-413E1.2, FEM1C, ADCYAP1, HNRNPA1P29, UBE2B, DOK5, CRLF2, RP11-163O19.16, STYX, TRGV10, LPXN, RASD2, SEC24A, MMP8, IL18R1, FCMR, MTCO3P24,
PANX1, TRAV22, RP4-612B18.3, RP11-1094M14.7, ZNF597, IL33, ACTN4P2, ACKR3, PTPRH, IGHV3-29, RP11-548N1.1, IGHV6-1, ZBTB34, MPZL1, RP11-762B21.5, TRBV25-1, TRAV24, ADGRG3, TRAJ4, ARCN1, OGFOD1P1, TRAJ35, MMP2, RP3-522P13.2, GRAP2
